# absent hindlimb

Organism: Mus musculus
Source: Mouse Genome Informatics, Mammalian Phenotype annotations of single-gene genotypes

absence of the projecting caudal-most paired appendages of an animal trunk, used in particular for movement and grasping; usually denotes the legs or back limbs in mammalian species

Genes whose perturbation gives this phenotype (6):
- Fgf10 (fibroblast growth factor 10): Fgf10<tm1Wss>/Fgf10<tm1Wss> PMID:9784490; Fgf10<tm1Ska>/Fgf10<tm1Ska> PMID:15234214
- Fgfr2 (fibroblast growth factor receptor 2): Fgfr2<tm1.1Dsn>/Fgfr2<tm1.1Dsn> PMID:10631169
- srn (siren): srn/srn
- Shh (sonic hedgehog signaling molecule): Shh<tm1Chg>/Shh<tm1Chg> PMID:8837770
- Trp63 (transformation related protein 63): Trp63<tm1Fmc>/Trp63<tm1Fmc> PMID:10227294; Trp63<tm2Brd>/Trp63<tm2Brd> PMID:10227293; Trp63<tm1Brd>/Trp63<tm1Brd> PMID:10227293; 2 more
- Wnt3a (WNT family member 3A): Wnt3a<strtls>/Wnt3a<strtls> PMID:21559415

Identifier: MP:0000557
Synonyms: absence of hind limb; absence of hind limbs; absence of hindlimb; absent hind limb; absent hind limbs
Parent terms: is a decreased limb number; is a abnormal hindlimb morphology
